microRNA set: GO0010269 response to selenium ion
Species: Homo sapiens
Database: miEAA, miRWalk GO mature

microRNAs (12):
hsa-miR-16-5p, hsa-miR-92a-3p, hsa-miR-106b-5p, hsa-miR-423-3p, hsa-miR-30a-5p, hsa-miR-335-5p, hsa-miR-1-3p, hsa-miR-92b-3p, hsa-miR-17-3p, hsa-miR-9-5p, hsa-miR-7-5p, hsa-miR-671-5p
